Organism: Homo sapiens
Source: DISEASES (Jensen lab), knowledge channel; confidence from 1 to 5

Genes annotated directly (3):
- AADAC (arylacetamide deacetylase): confidence 5, MedlinePlus
- MIR17HG (miR-17-92a-1 cluster host gene): confidence 5, MedlinePlus
- MYCN (MYCN proto-oncogene, bHLH transcription factor): confidence 5, MedlinePlus

Term: Feingold syndrome
A syndrome characterized by variable combinations of microcephaly, limb malformations, esophageal and duodenal atresias, and learning disability/mental retardation.
Identifier: DOID:0060464
Synonyms: Brunner Winter syndrome; digital anomalies with short palpebral fissures and atresia of esophagus or duodenum; FGLDS; microcephaly and digital abnormalities with normal intelligence; microcephaly-digital anomalies-normal intelligence syndrome; Microcephaly, Mental Retardation, and Tracheoesophageal Fistula Syndrome
Parent terms: is a autosomal dominant disease; is a intellectual disability; is a microcephaly; is a syndrome; is a Congenital Limb Deformities; is a Tracheoesophageal Fistula
